Cell type: pvalb chandelier GABAergic interneuron, allen brain
Species: Homo sapiens
Database: Human Reference Atlas ASCT+B tables
Organ: allen brain

Gene markers (5):
GRIN2C, MIR4500HG, AC046195.2, IL1RAPL2, CA8
